Gene set: OUMS-23
Species: Homo sapiens
Database: Harmonizome dataset COSMIC Cell Line Gene Mutation Profiles
Description: cell line derived from large_intestine (Cancer Cell Line Encyclopedia)
Set type: cell line
Association: gene-cell line associations by mutation of gene in cell line
Measurement: gene mutation by data aggregation

Genes (582):
CES5A, SACS, PODN, ZNF180, MAP1S, QRICH2, GUCY2F, KAT2A, MORC1, FRYL, STX10, DPPA4, ZNF276, ZNF326, CDK18, PROX1, CRYGD, TP53, UNC13C, SLC1A3, CHD5, DDAH2, HPS3, RP1L1, KRTAP6-2,
GPATCH8, SPHKAP, WDR19, MTOR, TBX3, DNAH7, KRTAP10-2, GRM5, SPATS2L, VWC2, CRELD2, RBMX, RAB3IP, ANKRD36, HMCN1, POLD1, OTOF, USP2, PCDH20, USP4, AMBRA1, HGFAC, NDRG2, HAS2, CACNA1C,
NEXN, LRRC49, TICAM1, TNS1, LMO7, ACSM4, ZNF773, PDGFRA, ZBTB47, CCT2, GNPDA1, SGCZ, PCDHA7, PNPT1, KRT78, EFTUD2, TMF1, L1TD1, MED13, LAMA3, LGR4, MAP3K6, CALR3, DST, CLCNKB,
SYNE3, NCKAP5, CR1L, NDUFV1, DPH6, FCER1G, STAR, TSKU, IL13RA2, KPNA2, NOP16, UGT2B28, SLC25A33, CACNA1H, PLPPR5, COL6A2, HEATR5B, CYP2E1, SLC22A14, GOLGA3, PLEKHA8, CMYA5, OR6C3, LDB3, ALK,
RDH12, ATP2A3, TAOK3, FPR3, ACTN1, SKIC3, GRAMD4, PTPN23, INPPL1, APC2, SEC13, SYNE2, OR5AU1, TJP1, TREML2, LAMA1, KLHL30, EPHA6, LRTM1, RBBP8, SPATA20, CWF19L2, ATM, TNC, CLECL1,
PARL, CTDSPL2, PTPRU, NIBAN1, TMCO4, ASPH, EGR4, CNTN3, HERC2, EFHC2, SEMA7A, COL16A1, EXOC2, GSDME, SPATA7, ZNF227, DNAH8, BORCS5, TUBGCP6, RUFY2, KANSL1, UBL4B, OGDHL, ITIH1, ST3GAL3,
SPATA13, PCNX1, RASSF1, TAF2, USH2A, HIP1R, ZNF44, UGT3A2, UNC79, MIPOL1, LYZL2, CD55, SLC25A23, NIF3L1, ASAP2, CFC1, DCPS, STK11IP, FAM8A1, H19, SYT3, ZNF20, RLN1, TLL1, UBOX5,
TRAM1L1, LRRC4C, PKN3, STK32C, CNTN6, TOR1AIP1, FHIP2A, DDX12P, SLC4A3, CCT5, LRRC39, STT3B, HS3ST2, SLC28A3, ZFP91-CNTF, ENTPD7, ZNF845, MTSS1, ADCY7, MLLT10, NIT1, TMEM132C, NPEPL1, RFXANK, SETD2,
CILP2, DERA, CRYBG1, PLSCR4, SLC71A1, PRRC2C, ZNF804B, INSL5, DDX6, BRAF, HOOK1, VENTX, ARMC5, GLB1L2, RPL5, FEM1A, ENDOV, KCNA1, LHX6, NTAQ1, DNMBP, RASIP1, GOLGA6L2, KCNS1, OR13C2,
PLD5, GPN1, SMCR8, NCAM1, OR52A4P, CDH2, CCDC116, IHO1, MGAM, FANCA, KIAA1671, HLX, GLIS3, RCAN1, PTPRS, NBEAL1, AGO2, CFAP58, NR0B1, NFIA, SLC22A25, NFRKB, HSPG2, HLA-DQA1, MUC16,
CCNG2, CLCA4, LAMB3, CCDC63, SPAG1, WDFY4, MAP3K8, GMEB2, CDC20B, UGGT1, SLC25A16, ATAD2B, DNAH1, STAT2, DDX50, MCM8, RFX6, KMT2E, SLC47A1, EPPK1, NRXN2, CLDN9, ZBTB26, SIGLEC7, FTO,
RPL3L, FGF3, ZNF211, OPA1, RNF25, STON1, ZBTB46, DYNC1H1, PCDHGA7, SDK1, CCDC57, ENPP4, RMDN3, MLH3, AFAP1L1, PABPC3, HS3ST5, SARDH, LETM2, FEM1C, MSH6, KCNJ12, THBS3, BLTP1, NUF2,
OR4A5, SLC7A1, ASPM, DOCK4, TRIP4, ATP13A5, ASB14, ABCB6, TMTC2, PARP2, UNC13D, ASCL3, SLC35G2, CPNE9, YES1, DNASE1L2, SEPTIN2, ANKRD13D, STAB2, LY75, PCSK4, MUC19, AIFM2, PEX11G, GCDH,
ORC5, WDR90, SYT10, KRI1, CSMD3, NUDT16, RNF139, EXD2, EHD1, POSTN, CASR, ITPRID1, ADAMTS1, MYO7A, IQGAP2, JSRP1, NPTX1, MAST4, SMAD4, SCNN1B, MRTFA, MUC5B, INPP5D, HPCA, GJD2,
QARS, MTCL1, FNIP1, VRK3, CLEC2A, PTPRA, HGSNAT, PCF11, CES4A, PRR23A, ZNF544, ZNF598, HSF4, BRICD5, XPR1, NSD1, LAMP1, CIC, OR14A16, PASD1, FIGNL1, PDE6A, GSDMD, ST7L, TMEM26,
TTC39B, MRPS11, SLC25A29, RYR1, HAO1, MRGPRF, ADAMTS9, ZBTB16, PURB, NID2, ECM1, P2RX4, TXNDC11, ADRA1D, ERBIN, PLEKHA6, UQCRB, UXS1, MAP1A, NEB, CDH11, PDE8A, PKD1L1, PTGIS, TMEM217,
SLC6A19, USF3, MCM2, RPS6KA2, CEP128, KIF18B, ARPP21, PNPO, KRTAP10-1, NT5DC2, DHPS, BICC1, NR2F1, GPR63, PLXNA4, MMP10, LUZP2, ARHGAP8, TSC2, OR10A6, CALHM5, EPS8, ANO2, LRIG2, FLT4,
HAVCR2, LRIT1, LRP4, PTPRT, CPT1A, GPR152, CEP350, SH3RF2, DNAJC6, KSR2, TTYH2, CDHR2, BRIP1, PRR5-ARHGAP8, LOXHD1, CAMSAP2, F13B, RALGAPA2, CAPN11, NAA16, NEURL4, CREM, PITPNM3, VMP1, CCDC80,
MAP3K14, EPB41L1, CLK4, RGL2, ZNF534, ZNF404, STAM, LYSMD1, TGFB3, LAMA2, DNAH5, FFAR4, LONP1, ALPP, ATRN, ALPG, ITIH3, TENM4, ADGRE1, TMPRSS5, OBI1, MUC4, NAGK, PCDHA10, PFKP,
TAS2R8, MAGEE2, STAB1, METTL14, SIGLEC8, CLDN8, ZNF592, HCFC2, OR2AG1, GRIN2D, CX3CR1, ADGRB1, AKAP4, GBP2, GPR37L1, DDX49, ATP11B, VCAN, CEMIP, LZTFL1, RYR2, KANK1, UNKL, IL27RA, PRTG,
SLX4, POLR2A, AADACL2, APC, LRRC40, ASB15, CTNNA2, CDK12, ADGRA1, E2F2, HHIP, ZBBX, RTN4, EIF3K, BIRC6, RFTN2, CCDC150, MYO10, CPAMD8, OR1J1, TCP11L2, SCN10A, OR2A4, ZFP91, ZNF415,
NR1H4, WAC, ENPP2, LDLRAP1, BRD7, MKI67, GPC5, CLUH, PPFIBP2, APOA4, SCTR, CEACAM21, USP39, ITFG2, PLCH2, CLCN6, APOOL, GABPB2, RCVRN, COL28A1, WNK1, KAZN, OR5D13, TRIP12, KRT79,
ARR3, SIPA1L1, KLF11, EFCAB6, STING1, TMEM94, SCUBE1, KRTAP10-6, WFDC8, HACL1, SLC19A2, NSD2, BTBD7, OR13C3, STON1-GTF2A1L, ANKRD27, TRAF4, PLPPR4, TRIM71, FHAD1, ELMOD3, KIDINS220, MUC5AC, EGFR, MYH15,
CLTC, FAHD2A, FMN1, HAND1, DMRT3, GSE1, THSD4
